Gene list: Mycobacterium Malmoense
Species: Homo sapiens
Database: Enrichr library Rare Diseases AutoRIF ARCHS4 Predictions
Set type: genes associated with a disease
Resource: https://amp.pharm.mssm.edu/geneshot/

Genes (200):
NBEAL2, EHD1, LRRC25, ITGAM, FGR, TICAM1, WAS, GPR84, NCKAP1L, PPP6R1, CD1B, NCF2, LILRB3, RIN3, DENND4B, AOAH, C5AR1, PLAUR, MPEG1, PLEKHM2, NINJ1, SH3BP1, LCP1, PLCB2, ARRB2,
ICAM1, FURIN, TLR2, PSAP, FCGRT, IFI30, CD4, TLR8, PARVG, RAB35, RELT, SPI1, HCLS1, FOSL2, BCL3, ARHGAP31, MYO9B, ADAM8, CTSS, VASP, ADA2, CYTH4, APOBR, LITAF, LCP2,
CREG1, TCIRG1, UNC93B1, TYMP, ARHGAP27, SLC43A2, FCER1G, RASSF5, RHOG, FBRS, ADCY7, FERMT3, NFKBIE, ARHGAP4, ITGAX, LGALS9, THEMIS2, VSIR, GMIP, CD86, CCL17, ARHGEF11, CEBPB, GNAI2, GRK2,
GRK6, SIRPA, GLIPR2, CCR1, TYK2, PTPRE, NAGA, ISY1-RAB43, CSF1R, MAPKAPK2, EMILIN2, MYO1F, SIGLEC1, GPSM3, TMEM127, CSF2RB, CYBA, MAN2B1, PNPLA6, CYBB, EFHD2, ARAP1, STK40, CD300LB, ELF4,
ZNF710, CCR5, STXBP2, IFNGR2, ELL, TRAF1, PPM1M, ZC3H12A, PIK3R5, OSCAR, RNF19B, TRIM25, CLEC10A, WDFY4, HK3, PLEKHO1, LILRB2, SLC6A6, DNM2, SLC8B1, ABCD1, FGL2, NOD2, COTL1, STAT5A,
ARHGAP30, SLC15A3, RPS6KA1, VAV1, TGFB1, MYO1G, KCNK13, TRAPPC10, AP5B1, ADORA2A, GRAMD1A, GRN, RELB, RUFY4, SQOR, MMP12, LILRB4, GM2A, PLBD1, GAK, NRROS, SIGLEC9, LSP1, TYROBP, LYN,
DOCK2, KLF13, METRNL, CD68, IL10RA, LAPTM5, HCK, ARHGAP45, PRKCD, SBNO2, CLCN7, AMPD3, SECTM1, FMNL1, TNFRSF14, STAT6, ACTR2, PIK3AP1, PPP1R18, OGFR, TOM1, PLEKHO2, PILRA, PIM3, CTSZ,
TLN1, HLA-DRB1, IRF5, EHBP1L1, STX11, TNFRSF1B, IL17RA, CHMP4B, SEPTIN9, PTPN6, TNFAIP2, SLC27A3, NADK, RAPGEF1, TNIP1, ARHGEF2, ANXA11, CYTH1, NFKB2, KCNAB2, CHST11, MGAT1, SAMHD1, KCNQ1, CSK
